Organism: Homo sapiens
Source: Harmonizome dataset Reactome Pathways 2014
Set type: pathway

Genes (206):
AGO1, AGO2, AGO3, AGO4, AKT1, AKT1S1, AKT2, AKT3, BAD, BCL10, BLK, BLNK, BTC, BTK, BTRC, CALM1, CARD11, CASP9, CBL, CBLB, CD19, CD28, CD79A, CD79B, CD80,
CD86, CDKN1A, CDKN1B, CHUK, CREB1, CUL1, DAPP1, EGF, EGFR, ERBB2, ERBB3, ERBB4, EREG, FBXW11, FGF1, FGF10, FGF16, FGF17, FGF18, FGF19, FGF2, FGF20, FGF22, FGF23, FGF3,
FGF4, FGF5, FGF6, FGF7, FGF8, FGF9, FGFR1, FGFR2, FGFR3, FGFR4, FOXO1, FOXO3, FOXO4, FRS2, FYN, GAB1, GRB2, GSK3A, GSK3B, HBEGF, HRAS, IGHD, IGHM, IGHV7-81, IGKC,
IGKV1-5, IGKV4-1, IGLC1, IGLC2, IGLC3, IGLC6, IGLC7, IKBKB, IKBKG, IRS1, IRS2, ITPR1, ITPR2, ITPR3, KIT, KITLG, KL, KLB, KRAS, LCK, LYN, MALT1, MAP3K7, MAPKAP1, MDM2,
MIR26A1, MIR26A2, MLST8, MOV10, MTOR, NCK1, NFKB1, NFKBIA, NFKBIB, NFKBIE, NR4A1, NRAS, NRG1, NRG2, NRG3, NRG4, ORAI1, PDGFA, PDGFB, PDGFRA, PDGFRB, PDPK1, PHLPP1, PHLPP2, PIK3AP1,
PIK3CA, PIK3CB, PIK3CD, PIK3R1, PIK3R2, PIK3R3, PLCG1, PLCG2, PRKCB, PSMA1, PSMA2, PSMA3, PSMA4, PSMA5, PSMA6, PSMA7, PSMA8, PSMB1, PSMB10, PSMB11, PSMB2, PSMB3, PSMB4, PSMB5, PSMB6,
PSMB7, PSMB8, PSMB9, PSMC1, PSMC2, PSMC3, PSMC4, PSMC5, PSMC6, PSMD1, PSMD10, PSMD11, PSMD12, PSMD13, PSMD14, PSMD2, PSMD3, PSMD4, PSMD5, PSMD6, PSMD7, PSMD8, PSMD9, PSME1, PSME2,
PSME3, PSME4, PSMF1, PTEN, PTPN11, RASGRP1, RASGRP3, REL, RELA, RICTOR, RPS27A, RPS6KB2, SH3KBP1, SHC1, SKP1, SOS1, SRMS, STIM1, SYK, THEM4, TNRC6A, TNRC6B, TNRC6C, TRAT1, TRIB3,
TRPC1, TSC2, UBA52, UBB, UBC, VAV1

Gene set: Signaling by the B Cell Receptor (BCR)
Link: http://www.reactome.org/PathwayBrowser/#/R-HSA-983705
